Organism: Rattus norvegicus
Source: Gene Ontology annotations
Aspect: biological process
Evidence codes: IDA direct assay; IEA electronic annotation

Genes annotated directly (2):
- Nr3c1 (nuclear receptor subfamily 3, group C, member 1): involved in, IDA PMID:10399770; IEA
- Nr3c2 (nuclear receptor subfamily 3, group C, member 2): involved in, IDA PMID:10399770

Further genes annotated to more specific terms (4):
Jak2, Nedd4, Ptges3, Ywhah

GO term: nuclear receptor-mediated corticosteroid signaling pathway
A nuclear receptor-mediated signaling pathway initiated by a corticosteroid binding to an intracellular receptor of the nuclear receptor protein family, and ending with regulation of a downstream cellular process, e.g. transcription.
Identifier: GO:0031958
Synonyms: intracellular corticosteroid receptor signaling pathway
Parent terms: is a nuclear receptor-mediated steroid hormone signaling pathway
Child terms with annotated genes: nuclear receptor-mediated mineralocorticoid signaling pathway (1); nuclear receptor-mediated glucocorticoid signaling pathway (4)
